Organism: Homo sapiens
Source: Harmonizome dataset GeneSigDB Published Gene Signatures
Set type: PubMedID
Association: gene-PubMedID associations by PubMedID of publication reporting gene signature
Measurement: association by data aggregation

Genes (10):
GLRX, FASN, APOD, SNRNP70, TDRD9, ALDH1A2, SERPINA5, GPC3, ST6GALNAC2, NUPR1

Set: 15073113-Table5
Study: PMID:15073113
Link: http://genesigdb.org/genesigdb/signaturedetail.jsp?signatureId=15073113-Table5
